Cancer stem cell, Colon, Colorectal Cancer
Mus musculus, CellMarker 2.0

Papers: Prostaglandin E2 Promotes Colorectal Cancer Stem Cell Expansion and Metastasis in Mice. Gastroenterology 2015 (PMID 26261008)
Tissue: Colon
Condition: Colorectal Cancer

Marker genes (4):
- Cd44 (CD44 antigen): experiment (PMID 26261008)
- Lgr5 (leucine rich repeat containing G protein coupled receptor 5): experiment (PMID 26261008)
- Prom1 (prominin 1): reported as CD133; experiment (PMID 26261008)
- Sox2 (SRY (sex determining region Y)-box 2): experiment (PMID 26261008)
